GO term: regulation of supramolecular fiber organization
Species: Caenorhabditis elegans
Database: Gene Ontology annotations
Description: Any process that modulates the frequency, rate or extent of supramolecular fiber organization.
Identifier: GO:1902903
Parent terms: is a regulation of cellular component organization
Regulates: regulates supramolecular fiber organization
Child terms with annotated genes: regulation of microtubule polymerization (11); regulation of microtubule depolymerization (11); regulation of myosin II filament organization (3); regulation of sarcomere organization (12); regulation of actin filament organization (35); negative regulation of supramolecular fiber organization (27); positive regulation of supramolecular fiber organization (21)
Aspect: biological process
Evidence codes: IEA electronic annotation

Genes annotated directly (2):
- cls-1 (Protein CLASP-1): involved in, IEA
- pat-3 (Integrin beta pat-3): involved in, IEA

Further genes annotated to more specific terms (65):
pat-6, maph-1.3, ced-10, unc-44, cap-1, cpna-1, tac-1, cap-2, unc-78, dbn-1, lev-11, gsnl-1, spas-1, exc-6, pat-4, fhod-1, unc-33, unc-97, ndc-80, Y57G11C.1147, gex-2, unc-52, unc-5, add-1, cas-2,
unc-89, twf-2, F53E2.2, daam-1, R07G3.8, mig-2, viln-1, ptrn-1, fli-1, tmd-2, unc-6, unc-94, F54C8.7, unc-15, wve-1, zyg-8, wshc-5, F54F2.7, pat-2, arx-7, C46H11.3, C56G2.15, maph-1.2, maph-1.1, lim-8,
cas-1, mtpn-1, vab-19, unc-22, crml-1, klp-7, T10D4.6, spc-1, clp-1, Y57G11C.22, Y50D7A.10, apr-1, unc-112, atx-2, wsp-1
